Organism: Rattus norvegicus
Source: Gene Ontology annotations
Aspect: molecular function
Evidence codes: IBA biological aspect of ancestor; IDA direct assay; IEA electronic annotation; IPI physical interaction; ISO sequence orthology; ISS sequence or structural similarity

Genes annotated directly (5):
- Rnls (renalase, FAD-dependent amine oxidase): enables, IEA; ISO
- Aifm1 (apoptosis inducing factor, mitochondria associated 1): enables, IEA; ISO
- Hsd17b8 (hydroxysteroid (17-beta) dehydrogenase 8): enables, ISS; ISO
- Qdpr (quinoid dihydropteridine reductase): enables, IPI with PubChem_Compound:439153 PMID:8631945; IBA
- Aldh2 (aldehyde dehydrogenase 2 family member): enables, IDA PMID:21276780

Shown not to apply (1):
- Cryz (crystallin zeta): enables, ISS; ISO

GO term: NADH binding
Binding to the reduced form, NADH, of nicotinamide adenine dinucleotide, a coenzyme involved in many redox and biosynthetic reactions.
Identifier: GO:0070404
Synonyms: NAD (reduced) binding; reduced NAD binding; reduced nicotinamide adenine dinucleotide binding
Parent terms: is a anion binding; is a NAD binding
